Set: hsa-miR-378f
Species: Homo sapiens
Database: Harmonizome dataset TargetScan Predicted Conserved microRNA Targets
Link: http://www.targetscan.org/cgi-bin/targetscan/vert_70/targetscan.cgi?mirg=hsa-miR-378f
Set type: microRNA
Association: target gene-microRNA associations predicted using conserved miRNA seed sequences
Measurement: association by computational motif search

Genes (189):
TOB2, PDIA4, CSTPP1, TSPAN17, SSH2, DCX, NHSL3, METTL4, RRP1B, CEP44, KPNA6, EIF4G3, CBL, SBDS, HSPA12A, KCNIP2, CHIT1, PLEKHG2, TENT4B, SULF1, GOLT1A, MAPK1, BMP2, SOX7, KCND1,
DACT1, GSDMC, ANGPT4, CD226, NPAS4, PLAGL2, IPO9, SPEG, SLC39A9, NEUROD1, OTUB2, FOXG1, LBX2, RBMS1, MAPK1IP1L, MAFG, CACNA2D4, SFT2D3, IQSEC2, ARRDC2, CDC40, MED19, ZNF71, XPNPEP3, MED12L,
QSER1, ZNF652, TBL1XR1, TLK2, PAX8, ZDHHC9, SRSF10, FKBP5, TOLLIP, CD3G, PAPOLA, VAT1L, DYRK1A, RIT1, TRAF3, PHC3, HDAC4, DLAT, GRSF1, PDIK1L, ATG12, SPEM2, PDE1B, SLC38A1, PAPOLG,
SPOPL, EFNA5, SOX6, CRLF3, TMCO1, ZNF805, PARVA, UBE2W, MRTFB, PSMA5, LENG9, RALGAPB, SH3TC2, SAR1A, NFRKB, PRELID2, SLC2A1, PAPPA, PSD3, CAMKK2, ZNF182, H3-3B, COQ10B, SEC63, KSR1,
GPM6B, PRR29, RASGRF1, ENAH, SRSF3, WDR37, DDX3X, SLC30A8, SYT12, MREG, ADD2, DCAF12, NFX1, TRIL, SUFU, DUSP8, RNF144B, GLS, FZD5, XPO5, FBXL20, SEMA4D, CBX5, RORA, FRMPD4,
SHANK3, TMEM129, MPHOSPH8, IGDCC3, KLHL5, VAT1, RBMS3, KLF15, ZNF507, GRB2, SCN5A, FAM234B, NSFL1C, IGF1R, NODAL, CUEDC1, CREBRF, ABR, MNT, IGF1, SLC26A9, HAPSTR1, REST, RIMS4, WNT10A,
NXPE3, JADE2, MOCS1, CSRNP3, TBX6, C6orf89, C1orf21, RBM14, KMT5A, PURB, BMP8B, CALN1, BCL2L2, ALPK3, PAG1, EPG5, FBXO33, BRD3, CSNK1G1, LSM8, MEF2D, GNAT1, NUFIP2, ANKRD52, TANC2,
RNF41, SARM1, OTUD7B, RANBP10, MTF1, TFCP2L1, DBT, LPP, AAK1, VANGL1, PIK3R3, SPIN3, ELFN2, LDLRAD2
